double-stranded DNA binding
Candida dubliniensis CD36, Gene Ontology annotations

Binding to double-stranded DNA.

Identifier: GO:0003690
Synonyms: dsDNA binding
Parent terms: is a DNA binding
Child terms with annotated genes: double-stranded telomeric DNA binding (1); mismatched DNA binding (9); ATP-dependent topological DNA co-entrapment activity (2); sequence-specific double-stranded DNA binding (12)
Aspect: molecular function
Evidence codes: IEA electronic annotation

Genes annotated directly: contributes to, IEA (5):
- BRN1 (condensin subunit)
- MCD1 (kleisin alpha)
- SMC3 (cohesin subunit)
- SMC4 (condensin subunit)
- YCS4 (condensin subunit)

Genes annotated directly: enables, IEA (5):
- CD36_28600 (uncharacterized protein)
- CD36_28780 (DNA 5'-adenosine monophosphate hydrolase)
- CD36_46680 (cohesin-loading factor complex subunit)
- CD36_82950 (metalloendopeptidase)
- YBL053 (Ybl053p)

Further genes annotated to more specific terms (21):
BRF1 CAP1 CD36_10240 CD36_29420 CD36_41800 CD36_42680 MCM1 MLH1 MSH2 MSH4 MSH6 PMS1 POL1 POL5 RPO41 SKN7 SMC1 SWI4 SWI6 TBF1 TBP1
